Organism: Homo sapiens
Source: Enrichr library Rummagene signatures
Set type: gene sets mined from supplementary tables of open-access papers
Resource: https://rummagene.com/

Labelled up (1651):
AAMDC, AARS1, ABCA7, ABCB6, ABCC1, ABCC2, ABCC3, ABCC5, ABCC6, ABCD1, ABCE1, ABCG2, ABHD14A, ABHD17B, ABHD4, ABHD6, ABR, ABT1, ACAA1, ACACA, ACAD10, ACAT2, ACLY, ACOT11, ACOT13,
ACTR1B, ACTR5, ACVR2A, ADAM10, ADAM9, ADAT1, ADCY1, ADGRE2, ADGRE5, ADI1, ADO, ADRA2C, ADRB2, AFF4, AFG3L2, AGFG1, AGGF1, AGL, AGR2, AHNAK, AHNAK2, AK1, AKAP7, AKAP8, AKAP8L,
AKR7A2, AKR7A3, AKR7L, AKT1, ALDH1B1, ALDH6A1, ALDOC, ALG8, AMD1, AMDHD2, AMPD1, ANAPC2, ANG, ANGEL1, ANGPTL2, ANKMY1, ANKRD10, ANKRD2, ANO2, ANP32B, ANXA7, ANXA9, AP1G1, AP1G2, AP2B1,
AP3D1, APBB1, APBB2, APLNR, APLP1, APOE, APPBP2, APRT, ARFGEF1, ARHGAP10, ARHGAP44, ARHGAP5, ARHGDIA, ARHGEF16, ARHGEF2, ARHGEF4, ARHGEF5, ARID1A, ARID5B, ARL4C, ARL6IP1, ARL6IP4, ARL6IP5, ARMCX4, ARMCX6,
ARPC1B, ARPC5L, ARPP19, ARSB, ART4, ASAH1, ASAP2, ASF1B, ASIC2, ASNS, ASPH, ASPM, ATF3, ATP11B, ATP13A2, ATP13A3, ATP1B1, ATP1B2, ATP2B4, ATP5MC3, ATP5ME, ATP5MF, ATP5PB, ATP5PO, ATP6AP1,
ATP6V0A1, ATP6V0B, ATP6V0E1, ATP6V1B2, ATP6V1C1, ATP6V1E1, ATRAID, AURKB, AUTS2, AVPR1A, AXIN1, B3GALT2, B4GALT3, B4GALT7, B4GAT1, BACE2, BAD, BAIAP3, BAMBI, BBLN, BBS9, BCL7B, BCL9, BCLAF1, BDH1,
BECN1, BEND5, BICRA, BIRC5, BLMH, BLTP2, BLVRA, BMP4, BNIP3, BNIP3L, BPGM, BRCA1, BST2, BUB1, BUB1B, BUB1B-PAK6, BUB3, BZW2, C1QA, C2, C2CD2, C2CD2L, C5, CA4, CA6,
CA9, CABYR, CACNA1I, CACNG2, CACNG4, CALCOCO1, CALCRL, CALD1, CALU, CAMK1, CAMK1G, CAPN10, CAPNS1, CARD10, CARMIL1, CASC3, CASP2, CASP7, CASS4, CAT, CBFB, CBLB, CBS, CBX1, CCDC186,
CCDC22, CCDC28A, CCDC59, CCDC85B, CCDC86, CCDC92, CCKBR, CCL2, CCNA1, CCNA2, CCNB2, CCNC, CCND1, CCND3, CCNE1, CCNF, CCP110, CCR1, CCT6B, CCT7, CD151, CD59, CD74, CDADC1, CDC14A,
CDC16, CDC25A, CDC34, CDC42EP3, CDCA4, CDH22, CDH5, CDIP1, CDK1, CDK2, CDK3, CDK4, CDK5R1, CDK6, CDK7, CDKL3, CDKN1A, CDKN2A, CDKN3, CDT1, CEBPA, CEBPD, CEBPZ, CELSR3, CEMIP2,
CENPE, CEP192, CEP57, CEP68, CERK, CERS2, CERS6, CES1, CES1P1, CES2, CETN2, CFLAR, CGRRF1, CHAF1A, CHD5, CHEK2, CHKB, CHM, CHN1, CIDEC, CIRBP, CISD1, CLCN2, CLDN8, CLINT1,
CLIP3, CLN3, CLN8, CLSTN1, CLTB, CNNM1, CNNM2, CNNM4, CNOT4, CNPY3, COASY, COL3A1, COL5A3, COL6A2, COL8A1, COL8A2, COMP, COPA, COPB1, COPB2, COPS6, COQ7, COQ8A, CORIN, COX15,
COX6A1, CPNE6, CPSF4, CPSF7, CPVL, CRB1, CREBBP, CREBL2, CREG1, CRELD2, CRIP1, CROT, CRYZ, CSDC2, CSGALNACT1, CSNK1G2, CSNK2A1, CSNK2A3, CSRNP2, CSTA, CTC1, CTDSPL, CTH, CTNNAL1, CTSL,
CTSV, CUL1, CUL4A, CUTC, CWH43, CXCL10, CXCL12, CXCR4, CXXC4, CYB561, CYC1, CYLD, CYP3A5, CYP46A1, CYTH1, CYTIP, DAAM2, DAG1, DAP, DAPK3, DARS1, DAXX, DBT, DCHS1, DCPS,
DCTN3, DDB2, DDIT3, DDIT4, DDR1, DDX18, DDX3X, DDX42, DECR1, DELE1, DFFB, DGCR2, DGKA, DGKI, DGUOK, DHDDS, DHPS, DHRS7, DHX15, DHX34, DHX35, DHX58, DIAPH1, DIAPH2, DLAT,
DLD, DLK2, DLX5, DMAC2L, DMTF1, DNAI4, DNAJB1, DNAJB9, DNAJC11, DNAJC22, DNAJC28, DNAJC9, DNALI1, DNM1, DNMT1, DOC2A, DOCK1, DOCK4, DOK2, DOP1A, DPEP1, DPF3, DPP3, DSCC1, DSG2,
DUSP22, DVL1, DVL1P1, DYNC1I1, DYRK3, E2F2, E2F4, E2F8, E4F1, EBF2, EBNA1BP2, ECE1, ECPAS, ECT2, EDC3, EDEM1, EDF1, EFCAB14, EFNA1, EFNB2, EGF, EGFR, EGLN3, EGR1, EHBP1,
EIF2B2, EIF2B4, EIF3G, EIF3K, EIF3L, EIF4B, EIF4EBP1, EIF5, ELK3, ELL, ELMO1, ELMO2, ELMO3, ELOVL6, EMC1, EMC8, EML3, ENAH, ENO1, ENOX2, ENTPD3, ENTR1, EPB41L3, EPHA3, EPN2,
EPRS1, EPS15, ERBB3, ERBIN, ERMAP, ERO1A, ERO1B, ERP29, ESR1, ETNPPL, EVL, EXOG, EXOSC5, EXOSC8, EXT1, EYA3, EYA4, EZH2, FAAP100, FABP4, FADS1, FAH, FAIM, FAM114A1, FAM193A,
FAM20B, FAM216A, FAM50A, FAS, FASTKD4, FBXL12, FBXL14, FBXL6, FBXO11, FCN1, FCN2, FDFT1, FGFR2, FGGY, FHL2, FHOD3, FICD, FKBP14, FKBP15, FKBP3, FKBP5, FKBP9, FKTN, FLI1, FLII,
FLNA, FLOT1, FLOT2, FMR1, FOLR2, FOLR3, FOSL1, FOXG1, FOXI1, FOXK2, FOXO4, FRG1, FRMD4A, FRY, FRZB, FSD1, FTH1, FTSJ1, FUCA1, FUT1, FUT9, FUZ, FXR1, FZD2, FZD5,
FZD7, GAA, GABARAPL2, GABBR2, GABPA, GABPB1, GABRA4, GAD2, GADD45A, GADD45B, GALNS, GAN, GANAB, GARRE1, GATA2, GATA3, GCHFR, GCNT1, GCNT3, GDI1, GEM, GET1, GFAP, GFI1, GFOD1,
GFOD2, GFPT1, GFUS, GGCX, GGPS1, GID4, GIN1, GINS3, GIPC1, GJC2, GLI2, GLRX, GLUL, GM2A, GMEB2, GMNN, GMPPA, GMPR, GNA15, GNAI1, GNAI3, GNB5, GNG13, GNL3, GNPDA1,
GOLPH3L, GOLT1B, GOSR2, GPALPP1, GPATCH2L, GPATCH8, GPBP1L1, GPC1, GPC4, GPC5, GPER1, GPKOW, GPLD1, GPNMB, GPR157, GPR161, GPR176, GPR37, GPR4, GPRC5B, GPSM3, GPX1, GRB10, GREB1L, GRIN1,
GRK5, GRM1, GSDMD, GSDME, GSE1, GSK3B, GSTM1, GSTM2, GSTM3, GSTM5, GSTZ1, GTF2B, GTF2E1, GTF3C3, GTPBP8, GTSE1, GYG1, H1-2, H2AC4, H2AC8, H2BC13, H2BC5, HAUS4, HBB, HBD,
HBP1, HCCS, HDAC1, HDAC2, HDAC6, HDC, HDDC2, HECTD3, HEMK1, HEMK2, HERC6, HERPUD1, HES1, HEXA, HEY1, HGD, HIC1, HILPDA, HINFP, HJURP, HK1, HK2, HLA-DOB, HLA-DRA, HLTF,
HLX, HMGA2, HMGCR, HMGCS1, HMOX1, HNRNPA2B1, HNRNPK, HOMER2, HOXA10, HOXA5, HOXC6, HP, HPR, HPRT1, HPS1, HRAS, HRK, HS2ST1, HS3ST1, HS6ST1, HSD11B2, HSD17B14, HSD17B2, HSD17B6, HSPA1A,
HSPA4, HSPA8, HSPB3, HSPD1, HTATSF1, HTRA1, HYOU1, ICAM1, ICAM5, ICE2, ICMT, ID2, IER3, IER5, IGF2R, IGHMBP2, IKBKB, IKBKE, IKZF1, IKZF3, IKZF5, IL13RA1, IL16, IL1B, IL1R1,
IL1R2, IL1RAP, IL1RN, IL33R, IL36R, INPP1, INPP4B, INSIG1, INTS5, IQCE, IQCK, IQSEC3, IRAK4, IRF1, IRF7, IRF9, ITCH, ITGA3, ITGA8, ITGB1BP1, ITGB2, ITGB3BP, ITGB7, ITM2B, ITPKA,
JADE2, JCAD, JMJD6, JUN, KATNIP, KCMF1, KCNAB2, KCNAB3, KCNB1, KCNIP1, KCNJ16, KCNK1, KCNK12, KCNMB4, KCNQ1, KCNV1, KCTD17, KCTD2, KCTD5, KDELR2, KDM3A, KDM5A, KDM5B, KEAP1, KHDC4,
KHDRBS1, KIAA0753, KIAA1549L, KIF17, KIF20B, KIF21B, KIF2C, KIF5C, KIT, KLF7, KLF8, KLF9, KLHDC4, KLHL21, KLHL9, KLKB1, KMT5B, KRT16, KRT33A, LAGE3, LAIR1, LAIR2, LAMA3, LAMB3, LAMTOR3,
LANCL1, LARP1, LARP7, LBR, LCN2, LDLR, LEPR, LGALS2, LGALS8, LGALS9, LGALS9B, LGALS9C, LIG1, LIMK2, LIMS1, LMBRD1, LMNB2, LOXL1, LPL, LRBA, LRP10, LRPAP1, LRRC32, LRRC47, LSM1,
LSM3, LSM6, LSR, LSS, LTF, LUC7L2, LYN, LYPD3, LYRM4, LYST, LYZ, LZTS1, MACO1, MAD2L1, MAD2L1BP, MADD, MAFB, MAGED1, MAGEL2, MAGOH, MAGOHB, MAK, MAK16, MAL, MAMLD1,
MAN2B1, MAN2B2, MAN2C1, MAP1LC3B, MAP1LC3B2, MAP2K5, MAP3K3, MAP3K7, MAP4K3, MAP7, MAPK8IP1, MAPKAPK5, MAPKBP1, MARCKSL1, MARK1, MARK3, MARK4, MAST2, MAST3, MB, MBD1, MBD2, MBNL1, MBTPS1, MBTPS2,
MCC, MCFD2, MCM10, MCOLN1, MCPH1, MED12, MED14, MED22, MED23, MEF2C, METAP1, METRN, METTL2A, METTL2B, MGAT3, MGAT4B, MGLL, MIA3, MICALL1, MIEF1, MILR1, MINDY1, MKRN2, MKS1, MLC1,
MLEC, MLLT11, MLST8, MLX, MMP1, MMP2, MMP9, MMRN2, MNAT1, MNMIP1, MOB3B, MOCS1, MOK, MORC3, MPC1, MPDU1, MPPED1, MPV17, MPZL1, MROH7, MRPL16, MRPL17, MRPL23, MRPL35, MRPL42,
MRPL46, MRPS35, MSH2, MSMO1, MSR1, MSRA, MSRB2, MTCH2, MTFR1, MTHFD2, MTIF2, MTMR3, MTOR, MTX2, MUC1, MUC5B, MUS81, MVP, MXRA7, MYBL2, MYCBP2, MYCT1, MYLK, MYO10, MYO1D,
MYO5A, MYT1, NACA, NACAD, NADSYN1, NAGA, NAT10, NAXD, NBEA, NCAN, NCAPG, NCAPG2, NCOA3, NCOA4, NCS1, NDC1, NDUFAF4, NDUFB6, NDUFS1, NEDD4, NELL2, NEU3, NFATC3, NFATC4, NFIL3,
NFKB2, NFKBIA, NFKBIB, NFKBIE, NFU1, NFYC, NGRN, NIPA2, NIPSNAP1, NIT1, NKAPD1, NLGN3, NLRP3, NMD3, NME3, NMI, NMNAT2, NNT, NOAZFP, NOC2L, NOC3L, NOL12, NOP16, NOSIP, NOTCH1,
NOTCH2, NOTCH3, NOX4, NPAT, NPC1, NPDC1, NPHP4, NPR3, NPY, NQO2, NR0B2, NR1H2, NR2C2, NR2E1, NR2F2, NRAS, NRBP1, NRCAM, NRP2, NRXN3, NSD2, NSD3, NSL1, NUCB2, NUCKS1,
NUDT18, NUDT9, NUP107, NUP155, NUP58, NUP62, NUP88, NUP93, NUP98, NUPR1, NXPH4, OGFOD2, OLA1, OLAH, OR10H3, OR10H4, ORAI2, ORAI3, ORC2, OSGEP, P2RX7, PACRG, PACSIN3, PADI2, PAFAH1B1,
PAFAH2, PAK1, PAK6, PALMD, PARM1, PARP1, PARP2, PBK, PCBP1, PCCB, PCDH1, PCGF2, PCGF3, PCK2, PCM1, PCNP, PDCD6IP, PDE4A, PDE6D, PDE7B, PDGFA, PDHX, PDIA5, PDK2, PDLIM3,
PDPN, PDXK, PEBP1, PELI1, PER1, PER2, PER3, PEX11A, PFKFB2, PFKL, PFKP, PGLYRP4, PGM1, PHGDH, PHKB, PHKG2, PHLDA3, PHLPP2, PHYHIP, PI4KA, PIGB, PIGR, PIGT, PIH1D1, PIK3C2B,
PIK3C3, PIK3CA, PIK3IP1, PIK3R3, PIN1, PIP4K2B, PIP4K2C, PITRM1, PJA1, PKIG, PKNOX2, PLA2G15, PLA2G7, PLAC8, PLAGL1, PLBD1, PLCB3, PLCL1, PLEK2, PLEKHJ1, PLEKHM2, PLIN3, PLN, PLOD3, PLPP2,
PLPPR4, PLS1, PLSCR1, PLXNA3, PMAIP1, PNKP, PNOC, PNP, PNPLA6, PNRC1, POLD3, POLD4, POLE2, POLR2G, POMT2, POP4, POP5, POSTN, POU6F1, PPARD, PPARG, PPAT, PPBP, PPFIA2, PPIC,
PPOX, PPP1CC, PPP1R12A, PPP1R1A, PPP1R8, PPP2R2A, PPP2R3A, PRCP, PRDX4, PRG4, PRKAB1, PRKAR1B, PRKAR2A, PRKCD, PRKCH, PRKCQ, PRKX, PRKY, PRMT7, PROS1, PRPH2, PRPSAP1, PRR15L, PRRC2C, PRSS16,
PRSS23, PRUNE1, PSMA1, PSMB9, PSMC6, PSMD10, PSMD12, PSMD6, PSME1, PSME2, PSME3IP1, PSME4, PSRC1, PSTPIP1, PTAFR, PTCD2, PTGES3, PTGS2, PTK2B, PTPN1, PTPN12, PTPN14, PTPN2, PTPRB, PTX3,
PURA, PWP2, PXMP2, PYCR1, PYGL, RAB11FIP2, RAB21, RAB25, RAB27A, RAB31, RAB32, RAB4A, RACGAP1, RAD51, RAD52, RADX, RAE1, RAF1, RALB, RALYL, RANBP10, RAP1GAP, RAPGEF3, RARRES1, RASAL2,
RBBP4, RBFOX1, RBKS, RBM14, RBM14-RBM4, RBM15, RBM15B, RBM25, RBM6, RBMX, RBP4, RCBTB1, RCBTB2, RCC1L, REEP4, RELB, REPIN1, RFK, RFNG, RGS1, RGS11, RGS12, RGS2, RHCE, RHD,
RHOA, RHOC, RIC8A, RIGI, RING1, RIPK1, RIPOR1, RLN1, RLN2, RMC1, RNF111, RNF125, RNF25, RNFT2, RNMT, RPA2, RPAP3, RPIA, RPL24, RPL28, RPL36A, RPL36AL, RPL39L, RPP14, RPP38,
RPP40, RPS25, RPS3, RPS6KA4, RPS6KB1, RRBP1, RRN3, RRN3P2, RRP1B, RRP8, RRS1, RSL24D1, RSRC2, RSU1, RTCB, RUBCN, RUSC2, RUVBL1, RWDD2A, RXRB, RXYLT1, S100A4, S100A9, S1PR5, SACM1L,
SACS, SAE1, SAT1, SATB1, SCAMP2, SCAMP3, SCAP, SCAPER, SCARB1, SCARF1, SCCPDH, SCD, SCN2B, SCPEP1, SDC3, SDF2, SEC23A, SEC24A, SEC24D, SEC61A1, SEL1L, SELL, SEMA3C, SENP6, SERINC3,
SERPINA7, SERPINB1, SERPINB13, SERPINE1, SERPINH1, SERTAD3, SESN1, SETD4, SETD6, SFN, SFPQ, SFSWAP, SFT2D2, SGCB, SGK2, SH2B3, SH2D2A, SH3BGR, SHC1, SHLD2, SIGLEC14, SIGLEC5, SIL1, SIRT1, SIRT3,
SIRT4, SKIC2, SKIC8, SLC12A9, SLC14A2, SLC16A2, SLC19A2, SLC1A4, SLC22A17, SLC22A5, SLC25A12, SLC25A15, SLC25A4, SLC25A46, SLC27A2, SLC27A3, SLC2A6, SLC30A9, SLC35A3, SLC35A5, SLC37A4, SLC38A7, SLC48A1, SLC49A3, SLC67A1,
SLC6A9, SLC7A4, SLC7A7, SLCO2A1, SLK, SMAD3, SMAD9, SMARCA4, SMARCC1, SMARCE1, SMC4, SMCHD1, SMIM7, SMNDC1, SMPD1, SMURF2, SNAI2, SNAP23, SNAP25, SNAPC1, SNRNP200, SNRPB, SNRPF, SNRPG, SNRPGP15,
SNRPN, SNTA1, SNURF, SNX1, SNX11, SNX16, SNX6, SORBS3, SORD, SORT1, SOS1, SOX2, SOX4, SPAG4, SPAG5, SPAG7, SPG11, SPOCK3, SPP1, SPRING1, SPTLC2, SPTSSA, SQLE, SQOR, SRC,
SRGAP2, SRPRB, SRR, SRSF3, SRSF6, SS18L1, SSBP2, ST3GAL1, ST3GAL5, ST6GALNAC2, ST7, STAP2, STARD5, STAT5B, STAU1, STEAP1, STEAP1B, STEEP1, STIMATE, STK10, STK38L, STX12, STX16, STX4, STX8,
STXBP1, STXBP2, SUGCT, SUPT7L, SURF2, SUSD4, SUV39H1, SYK, SYNC, SYNCRIP, SYNE2, SYNGR3, SYNRG, SYPL1, TACC3, TAF10, TAF4B, TAF5L, TARBP2, TATDN2, TBC1D17, TBC1D31, TBC1D4, TBC1D9B, TBL2,
TBP, TBPL1, TBX2, TBXA2R, TCEA2, TCTA, TCTN1, TDP1, TEAD1, TEAD3, TENT5A, TERF2IP, TERT, TF, TFDP1, TFDP3, TGFB3, TGFBR2, TGS1, THAP3, TICAM1, TIGAR, TIMELESS, TIMM13, TIMM17A,
TIMM17B, TIMM22, TIMP2, TIPARP, TJAP1, TLN2, TLR3, TLR4, TM7SF2, TMED1, TMEM121, TMEM140, TMEM160, TMEM165, TMEM35A, TMEM50A, TMPO, TMPRSS4, TMX1, TNC, TNFAIP6, TNFRSF11A, TNFSF12, TNFSF12-TNFSF13, TNIP1,
TNS1, TOMM22, TOMM34, TOP3B, TOR1A, TP53BP2, TPM1, TPMT, TPX2, TRAF3IP3, TRAK2, TRANK1, TRAPPC4, TRAPPC6A, TRAPPC9, TREM1, TRIB1, TRIM15, TRIM36, TRIM46, TRIM52, TRIO, TRIP10, TRMO, TRMT1,
TROAP, TSC22D2, TSC22D3, TSEN2, TSKU, TSLIG3A, TSPAN13, TSPAN3, TSPAN6, TSPAN8, TSPYL1, TSPYL4, TSPYL6, TTC23, TTK, TTLL7, TTPAL, TUBB, TXLNA, TXNIP, TXNRD1, U2SURP, UAP1L1, UBE2K, UBE3A,
UBE3C, UBQLN2, UBR2, UBR7, UBXN2B, ULK1, UPF2, UQCRH, UQCRHL, USB1, USP1, USP10, USP3, USP32, USP34, USP6, USP6NL, USP7, UTP18, UTP25, UTP6, UXS1, VAPB, VASP, VAV3,
VCAN, VGLL4, VKORC1, VOPP1, VPS35L, VPS37B, VWA5A, WASF3, WASHC4, WDR12, WDR3, WDR7, WDR82, WDTC1, WIF1, WIPI1, WNT11, WNT4, WNT5A, WWP1, XBP1, XPO1, XPO7, XPOT, XRCC5,
XYLT1, YIPF2, YPEL5, YTHDF1, YTHDF2, YWHAB, YY1, ZBTB18, ZBTB35, ZBTB43, ZC3H12A, ZC3H13, ZCCHC24, ZDHHC17, ZER1, ZFAND3, ZFP36, ZFYVE21, ZFYVE9, ZMPSTE24, ZMYM5, ZNF107, ZNF142, ZNF146, ZNF208,
ZNF235, ZNF239, ZNF274, ZNF280D, ZNF318, ZNF354A, ZNF45, ZNF451, ZNF473, ZNF557, ZNF558, ZNF606, ZNF623, ZNF654, ZNF668, ZNF696, ZNF706, ZNF711, ZNF729, ZNF770, ZNF821, ZNF91, ZNF99, ZPR1, ZSCAN18,
ZWILCH

Gene set: PMC9886283-Table1.XLSX-target Module Up symbol-Unnamed 250
Study: PMC9886283
